Organism: Homo sapiens
Source: Human Reference Atlas ASCT+B tables
Organ: allen brain
References: Siletti, Kimberly et al. 2022. "Transcriptomic diversity of cell types across the adult human brain." bioRxiv. https://doi.org/10.1101/2022.10.12.511898; https://doi.org/10.1101/2022.10.12.511898

Gene markers (2):
- TTR (transthyretin)
- GPNMB (glycoprotein nmb)

Cell type: Chrp_82, allen brain
Located in: brain
